Organism: Xenopus laevis
Source: Xenbase phenotype annotations

Genes whose perturbation gives this phenotype (4):
- fzd7.L (frizzled class receptor 7 L homeolog): morpholino injection PMID:23562607
- fzd7.S (frizzled class receptor 7 S homeolog): morpholino injection PMID:23562607
- mtss1.2.L (metastasis suppressor 1, gene 2 L homeolog): morpholino injection PMID:21471152
- mtss1.2.S (metastasis suppressor 1, gene 2 S homeolog): morpholino injection PMID:21471152

Phenotype: decreased size of the actin cytoskeleton
An abnormal reduction in the size of the actin cytoskeleton.
Identifier: XPO:0131589
Synonyms: abnormally small actin cytoskeleton
